SIRT1 (sirtuin 1)
Homo sapiens, TransmiR v3, ChIP-seq

Level 1: binding at a predicted promoter (28):
- hsa-mir-10396b
- hsa-mir-1185-1
- hsa-mir-12136
- hsa-mir-1284
- hsa-mir-300
- hsa-mir-3611
- hsa-mir-376a-1
- hsa-mir-376a-2
- hsa-mir-376b
- hsa-mir-376c
- hsa-mir-4477a
- hsa-mir-4530
- hsa-mir-4666b
- hsa-mir-4675
- hsa-mir-489
- hsa-mir-5188
- hsa-mir-548ar
- hsa-mir-5701-1
- hsa-mir-653
- hsa-mir-654
- hsa-mir-6722
- hsa-mir-6724-2
- hsa-mir-6724-4
- hsa-mir-6823
- hsa-mir-6859-4
- hsa-mir-7847
- hsa-mir-8065
- hsa-mir-8089

Level 2: binding at a promoter supported by high-throughput data (2):
hsa-mir-4485, hsa-mir-6866
